Organism: Bos taurus
Source: Gene Ontology annotations
Aspect: biological process
Evidence codes: ISS sequence or structural similarity

Genes annotated directly (1):
- HSD17B14 (hydroxysteroid 17-beta dehydrogenase 14): involved in, ISS

GO term: L-fucose catabolic process
The chemical reactions and pathways resulting in the breakdown of L-fucose (6-deoxy-Lgalactose).
Identifier: GO:0042355
Synonyms: L-fucose breakdown; L-fucose catabolism; L-fucose degradation
Parent terms: is a hexose catabolic process; is a L-fucose metabolic process
